Organism: Danio rerio
Source: ZFIN single-gene phenotypes, by affected structure or process
Aspect: biological process

Genes whose perturbation gives this phenotype (2):
- top2b (DNA topoisomerase II beta): (disrupted) top2b<s380/s380>; s318tTg (TL) ZDB-PUB-110603-15; (disrupted) s318tTg + MO1-top2b (TL) ZDB-PUB-110603-15
- col4a5 (collagen type IV alpha 5 chain): (disrupted) col4a5<s510/s510>; s314tTg/+ ZDB-PUB-071118-25

Phenotype: axon target recognition
The process in which an axon recognizes and binds to a set of cells with which it may form stable connections.
Identifier: GO:0007412
Parent terms: is a cell communication; part of axonogenesis
